# abnormality of the 4th metacarpal

Organism: Homo sapiens
Source: Harmonizome dataset HPO Gene-Disease Associations
Set type: phenotype
Association: gene-phenotype associations by mapping disease genes to disease phenotypes
Measurement: association by data aggregation

Any abnormality of the fourth metacarpal bone. (Human Phenotype Ontology, HP_0010012)

Genes (12):
- DCHS1 (dachsous cadherin-related 1)
- FAT4 (FAT atypical cadherin 4)
- FGF16 (fibroblast growth factor 16)
- FLNA (filamin A)
- GLI3 (GLI family zinc finger 3)
- HOXD13 (homeobox D13)
- LBR (lamin B receptor)
- PTCH1 (patched 1)
- PTCH2 (patched 2)
- SHOX (SHOX homeobox)
- SMOC1 (SPARC related modular calcium binding 1)
- SUFU (SUFU negative regulator of hedgehog signaling)

Link: http://compbio.charite.de/hpoweb/showterm?id=HP:0010012
